Organism: Candida dubliniensis CD36
Source: Gene Ontology annotations
Aspect: biological process
Evidence codes: IEA electronic annotation

Genes annotated directly (1):
- MPH1 (3'-5' DNA helicase): acts upstream of or within, IEA

Further genes annotated to more specific terms (2):
DLH1 RAD51

GO term: double-strand break repair via synthesis-dependent strand annealing
SDSA is a major mechanism of double-strand break repair in mitosis which allows for the error-free repair of a double-strand break without the exchange of adjacent sequences. The broken DNA searches for and base pairs with a homologous region in an intact chromosome. DNA synthesis initiates from the 3' end of the invading DNA strand, using the intact chromosome as the template. Newly synthesized DNA is then displaced from the template and anneal with its complement on the other side of the double-strand break.
Identifier: GO:0045003
Parent terms: is a double-strand break repair via homologous recombination
Child terms with annotated genes: DNA recombinase assembly (2); meiotic strand displacement involved in double-strand break repair via SDSA (1)
